ANKK1 (ankyrin repeat and kinase domain containing 1)
Homo sapiens, KEA3, BioGRID 2021 library

Content: binding partners from BioGRID

Interacting proteins (8):
C12orf57, CATSPERT, CHN1, CHN2, HIF1AN, SMC3, STAG2, YEATS4
